# regulation of growth

Organism: Canis lupus familiaris
Source: Gene Ontology annotations
Aspect: biological process
Evidence codes: IEA electronic annotation

Any process that modulates the frequency, rate or extent of the growth of all or part of an organism so that it occurs at its proper speed, either globally or in a specific part of the organism's development.

Genes annotated directly (2):
- GAP43 (growth associated protein 43): involved in, IEA
- SOCS6 (suppressor of cytokine signaling 6): involved in, IEA

Further genes annotated to more specific terms (189):
DSCAM, HDGFL2, GSK3A, MT2A, MAP2, SYT4, UNC13A, BMP10, CDHR2, CDKN1B, DCSTAMP, EXOSC4, ACVR1B, EZR, ISLR2, DDX49, EXOSC9, SOX15, NIPBL, MINAR1, FTO, NME6, VIM, CGRRF1, INHBA,
CDKL5, ADAM10, PSMD10, ABHD17A, SMAD4, FAM107A, DBNL, CCAR2, TWF2, TBX2, BMPR2, KAT7, ZFPM2, TRPV2, CDKN1A, KLHL22, SFRP1, SUPV3L1, MAP3K13, NAIF1, TBX20, CDKN2AIP, ERBB4, GDF2, LGI1,
CEP43, BNIPL, SEMA3G, MT-III, NUBP1, NEDD4L, RERG, DCUN1D3, PPT1, STK3, ATAD3A, RTN4, TRIM32, DACT3, ACTN3, BMPR1A, KAZALD1, EXOSC2, ST7L, SLC25A33, CYP27B1, GAS1, SH3BP4, IGFBP7, LATS1,
SEMA7A, ZPR1, CPNE9, STK11, DIP2B, ULK2, PRKN, PTPRS, OSGIN1, LEP, NCBP1, PTCH2, TAF9B, CDKN2D, DUSP6, TBX5, MAPK1, GHRHR, DCBLD2, NOTCH1, LATS2, MSTN, LIN7C, ZFYVE27, NOG,
KIF14, ARMC12, YAP1, ING5, TP53, PROX1, ITSN2, SLC6A4, SEMA3A, ULK1, TGFB2, LIN7A, MTOR, WT1, SIX4, TGFB1, PTPRJ, MTPN, ACACB, PLXNA3, SLIT3, GJA1, MAD2L2, CD36, MYCBP2,
WWC1, ERBB2, PLXNA4, ZNF639, VIL1, MYL2, WWC2, SMURF1, PHB1, CXCL16, HNF4A, SFRP2, OSTN, SLIT2, IGFBPL1, DUSP10, ISLR, INO80, IP6K2, GH1, RIMS1, OSGIN2, CDKN2C, MSX1, MT1E,
KIF26A, SH3PXD2B, SYT2, ADAM15, SOX17, EDN1, SPHK1, EGFR, LOC119868748, LIN7B, SMAD7, SIN3A, RPTOR, GDF15, PPP1R9B, FRZB, STAT5A, BRCA1, EPHA7, WWC3, EIF4G1, MMP14, WFDC1, SYT3, RASAL1,
PLAA, SESN2, SMO, CDKL3, POU4F2, PSRC1, CCDC85B, GHR, ZP3, ABL1, PLS1, BDNF, SPHK2, AGR2

Identifier: GO:0040008
Parent terms: is a regulation of biological process
Regulates: regulates growth
Child terms with annotated genes: regulation of cell growth (139); regulation of growth rate (1); negative regulation of growth (82); positive regulation of growth (84); regulation of developmental growth (91)
